Organism: Homo sapiens
Source: Enrichr library GO Molecular Function 2026
Set type: genes annotated to a Gene Ontology molecular function
Resource: http://www.geneontology.org/

Genes (27):
- ADH4 (alcohol dehydrogenase 4 (class II), pi polypeptide)
- ALDH1A1 (aldehyde dehydrogenase 1 family member A1)
- ALDH1A3 (aldehyde dehydrogenase 1 family member A3)
- ALDH1B1 (aldehyde dehydrogenase 1 family member B1)
- ALDH2 (aldehyde dehydrogenase 2 family member)
- BDH2 (3-hydroxybutyrate dehydrogenase 2)
- CRYL1 (crystallin lambda 1)
- CRYZ (crystallin zeta)
- CTBP1 (C-terminal binding protein 1)
- GLUD1 (glutamate dehydrogenase 1)
- HADH (hydroxyacyl-CoA dehydrogenase)
- HPGD (15-hydroxyprostaglandin dehydrogenase)
- HSD17B8 (hydroxysteroid 17-beta dehydrogenase 8)
- ME1 (malic enzyme 1)
- NNT (nicotinamide nucleotide transhydrogenase)
- NUDT6 (nudix hydrolase 6)
- PARP14 (poly(ADP-ribose) polymerase family member 14)
- PARP15 (poly(ADP-ribose) polymerase family member 15)
- PARP9 (poly(ADP-ribose) polymerase family member 9)
- QDPR (quinoid dihydropteridine reductase)
- RNLS (renalase, FAD dependent amine oxidase)
- SIRT2 (sirtuin 2)
- SIRT5 (sirtuin 5)
- SIRT6 (sirtuin 6)
- SORD (sorbitol dehydrogenase)
- UXS1 (UDP-glucuronate decarboxylase 1)
- ZC3HAV1 (zinc finger CCCH-type containing, antiviral 1)

Gene set: NAD Binding (GO:0051287)
